Phenotype: Severe Leishmania infection
Species: Homo sapiens
Database: Human Phenotype Ontology gene annotations
Description: Increased susceptibility to Leishmania infections as manifested by a severe or invasive infection with Leishmania.
Identifier: HP:5210131
Synonyms: Disseminated leishmaniasis; Visceral leishmaniasis
Parent terms: is a Unusual Leishmania infection

Genes with this phenotype in their diseases (1):
- CD40LG (CD40 ligand): hyper-IgM syndrome type 1 (OMIM:308230, 1/1)
